# negative regulation of blood vessel endothelial cell proliferation involved in sprouting angiogenesis (GO:1903588)

Organism: Homo sapiens
Source: miEAA, GO Annotations mature

microRNAs (20):
hsa-miR-503-5p, hsa-miR-15b-5p, hsa-miR-2355-5p, hsa-miR-16-5p, hsa-miR-495-3p, hsa-miR-26a-5p, hsa-miR-497-5p, hsa-miR-342-5p, hsa-miR-193a-3p, hsa-miR-424-5p, hsa-miR-29c-5p, hsa-miR-483-5p, hsa-miR-494-3p, hsa-miR-149-3p, hsa-miR-222-3p, hsa-miR-15a-5p, hsa-miR-24-3p, hsa-miR-410-3p, hsa-miR-361-5p, hsa-miR-149-5p
